# nuclear replication fork (GO:0043596)

Organism: Homo sapiens
Source: miEAA, GO Annotations indirect mature

microRNAs (369):
hsa-miR-1227-3p, hsa-miR-4662a-5p, hsa-miR-5010-3p, hsa-miR-3927-3p, hsa-miR-577, hsa-miR-185-5p, hsa-let-7c-5p, hsa-miR-363-3p, hsa-miR-3123, hsa-miR-149-5p, hsa-miR-580-3p, hsa-miR-5581-5p, hsa-miR-216b-5p, hsa-miR-4670-3p, hsa-miR-148b-3p, hsa-miR-4687-5p, hsa-miR-548e-3p, hsa-miR-222-5p, hsa-miR-4643, hsa-miR-301a-3p, hsa-miR-6499-3p, hsa-miR-5580-3p, hsa-miR-5680, hsa-miR-661, hsa-miR-5002-5p,
hsa-miR-196a-5p, hsa-miR-375-3p, hsa-miR-15b-5p, hsa-miR-7851-3p, hsa-miR-372-5p, hsa-miR-6745, hsa-miR-93-3p, hsa-miR-519c-3p, hsa-miR-555, hsa-miR-665, hsa-miR-16-5p, hsa-miR-154-5p, hsa-miR-4650-3p, hsa-miR-6797-5p, hsa-miR-520a-3p, hsa-let-7a-2-3p, hsa-miR-3925-5p, hsa-miR-365b-5p, hsa-miR-6512-3p, hsa-miR-519a-3p, hsa-miR-3187-3p, hsa-miR-766-3p, hsa-miR-5580-5p, hsa-miR-493-5p, hsa-miR-411-5p,
hsa-miR-3665, hsa-miR-6134, hsa-miR-3119, hsa-miR-1277-5p, hsa-miR-181a-5p, hsa-miR-4722-5p, hsa-let-7c-3p, hsa-miR-302a-3p, hsa-miR-8052, hsa-miR-6823-5p, hsa-miR-7703, hsa-miR-6722-3p, hsa-miR-524-5p, hsa-miR-3133, hsa-miR-6835-3p, hsa-miR-3612, hsa-miR-548as-3p, hsa-miR-6831-5p, hsa-miR-6770-5p, hsa-miR-6515-5p, hsa-miR-6721-5p, hsa-miR-6777-5p, hsa-miR-335-5p, hsa-miR-4799-5p, hsa-miR-125b-5p,
hsa-miR-6890-5p, hsa-miR-4698, hsa-miR-5193, hsa-miR-7113-3p, hsa-miR-6742-3p, hsa-miR-4478, hsa-miR-139-3p, hsa-miR-624-3p, hsa-miR-548av-3p, hsa-miR-2113, hsa-miR-520c-3p, hsa-miR-6880-5p, hsa-miR-1249-5p, hsa-miR-548a-3p, hsa-miR-548d-3p, hsa-miR-4458, hsa-miR-373-3p, hsa-miR-186-5p, hsa-miR-128-2-5p, hsa-miR-1251-3p, hsa-miR-4763-3p, hsa-miR-6077, hsa-miR-548z, hsa-miR-6860, hsa-miR-301b-3p,
hsa-miR-4720-5p, hsa-miR-6747-3p, hsa-miR-767-5p, hsa-miR-1910-3p, hsa-miR-130b-3p, hsa-miR-31-5p, hsa-miR-181c-5p, hsa-miR-4283, hsa-miR-367-3p, hsa-miR-3681-3p, hsa-miR-3170, hsa-miR-4741, hsa-miR-7160-5p, hsa-miR-24-3p, hsa-miR-7161-5p, hsa-miR-3128, hsa-miR-374c-3p, hsa-miR-6749-3p, hsa-miR-184, hsa-miR-4642, hsa-miR-423-3p, hsa-miR-1207-5p, hsa-let-7e-5p, hsa-miR-34a-5p, hsa-miR-606,
hsa-miR-615-3p, hsa-miR-3913-3p, hsa-miR-181d-5p, hsa-miR-216a-3p, hsa-miR-6808-5p, hsa-miR-657, hsa-miR-5011-5p, hsa-miR-6727-3p, hsa-miR-4537, hsa-miR-363-5p, hsa-miR-1225-5p, hsa-miR-6511a-5p, hsa-miR-6838-5p, hsa-miR-877-5p, hsa-miR-4536-5p, hsa-miR-1301-3p, hsa-miR-144-3p, hsa-miR-4487, hsa-miR-3667-5p, hsa-miR-215-5p, hsa-miR-4451, hsa-miR-4799-3p, hsa-miR-1203, hsa-miR-320a-3p, hsa-miR-590-3p,
hsa-miR-548b-3p, hsa-miR-6865-5p, hsa-miR-3142, hsa-miR-485-5p, hsa-miR-8087, hsa-miR-4443, hsa-miR-6877-3p, hsa-let-7g-5p, hsa-miR-6720-5p, hsa-miR-4789-5p, hsa-miR-107, hsa-miR-4475, hsa-miR-296-3p, hsa-miR-6855-5p, hsa-miR-4432, hsa-miR-8070, hsa-miR-4793-3p, hsa-miR-25-3p, hsa-miR-4511, hsa-miR-3613-5p, hsa-miR-4327, hsa-miR-4675, hsa-miR-519b-3p, hsa-miR-1247-3p, hsa-miR-379-5p,
hsa-miR-32-5p, hsa-miR-489-3p, hsa-miR-548bb-3p, hsa-miR-30a-5p, hsa-miR-26b-5p, hsa-miR-1909-3p, hsa-miR-3529-5p, hsa-miR-129-2-3p, hsa-miR-3160-3p, hsa-miR-1262, hsa-miR-4676-3p, hsa-miR-500a-3p, hsa-miR-508-5p, hsa-miR-616-5p, hsa-miR-128-3p, hsa-miR-6866-5p, hsa-miR-193b-5p, hsa-miR-1296-3p, hsa-miR-4651, hsa-miR-151a-5p, hsa-miR-6884-5p, hsa-miR-708-5p, hsa-miR-4725-5p, hsa-miR-302c-3p, hsa-miR-3129-3p,
hsa-miR-520d-5p, hsa-miR-3613-3p, hsa-miR-103a-3p, hsa-miR-6734-3p, hsa-miR-6858-3p, hsa-miR-1827, hsa-miR-6758-5p, hsa-miR-18a-5p, hsa-miR-7112-5p, hsa-miR-6736-5p, hsa-miR-3929, hsa-miR-16-1-3p, hsa-miR-4735-5p, hsa-miR-155-5p, hsa-miR-6776-5p, hsa-miR-365a-5p, hsa-miR-650, hsa-miR-302d-3p, hsa-miR-8063, hsa-miR-7156-3p, hsa-miR-6893-5p, hsa-miR-558, hsa-miR-99b-5p, hsa-miR-6809-5p, hsa-miR-4668-5p,
hsa-miR-1225-3p, hsa-miR-6752-3p, hsa-miR-4667-3p, hsa-let-7a-5p, hsa-miR-6819-3p, hsa-miR-149-3p, hsa-miR-4522, hsa-miR-371b-5p, hsa-miR-6877-5p, hsa-miR-875-5p, hsa-miR-4435, hsa-miR-8485, hsa-miR-196b-5p, hsa-miR-4524b-3p, hsa-miR-4252, hsa-miR-129-1-3p, hsa-miR-3666, hsa-miR-98-5p, hsa-miR-5000-3p, hsa-miR-890, hsa-miR-6785-5p, hsa-miR-4649-3p, hsa-miR-1184, hsa-miR-520e-3p, hsa-miR-181b-5p,
hsa-miR-4789-3p, hsa-miR-197-3p, hsa-miR-588, hsa-miR-484, hsa-miR-542-3p, hsa-miR-1253, hsa-miR-218-5p, hsa-miR-1-3p, hsa-let-7g-3p, hsa-miR-611, hsa-miR-3664-5p, hsa-miR-424-5p, hsa-miR-6849-3p, hsa-miR-27a-3p, hsa-miR-4728-3p, hsa-miR-6832-5p, hsa-miR-130a-3p, hsa-miR-324-3p, hsa-let-7f-5p, hsa-miR-3189-3p, hsa-miR-874-3p, hsa-miR-128-1-5p, hsa-miR-221-5p, hsa-miR-6516-5p, hsa-miR-99a-5p,
hsa-miR-4676-5p, hsa-miR-7974, hsa-miR-455-3p, hsa-miR-4701-3p, hsa-miR-5093, hsa-let-7i-5p, hsa-miR-548u, hsa-miR-4701-5p, hsa-miR-4696, hsa-miR-195-5p, hsa-miR-5583-5p, hsa-miR-6757-5p, hsa-miR-6889-5p, hsa-miR-92a-3p, hsa-miR-27b-3p, hsa-miR-4700-3p, hsa-miR-5588-5p, hsa-miR-7855-5p, hsa-miR-520d-3p, hsa-miR-660-3p, hsa-miR-548az-3p, hsa-miR-4722-3p, hsa-miR-575, hsa-miR-371a-5p, hsa-miR-4775,
hsa-let-7d-5p, hsa-miR-1245b-5p, hsa-miR-6510-3p, hsa-miR-194-3p, hsa-miR-3131, hsa-miR-1255b-2-3p, hsa-miR-223-3p, hsa-miR-520b-3p, hsa-let-7b-5p, hsa-miR-8073, hsa-miR-548ac, hsa-miR-21-5p, hsa-miR-940, hsa-miR-7-5p, hsa-miR-4436a, hsa-miR-3689d, hsa-miR-4500, hsa-miR-6888-3p, hsa-miR-101-3p, hsa-miR-548f-3p, hsa-miR-1303, hsa-miR-548h-3p, hsa-miR-6742-5p, hsa-miR-193b-3p, hsa-miR-505-5p,
hsa-miR-4728-5p, hsa-miR-192-5p, hsa-miR-1470, hsa-miR-451b, hsa-miR-6779-3p, hsa-miR-3199, hsa-miR-608, hsa-miR-5692a, hsa-miR-3120-5p, hsa-miR-15a-5p, hsa-miR-4469, hsa-miR-6815-5p, hsa-miR-1229-5p, hsa-miR-338-5p, hsa-miR-548s, hsa-miR-4295, hsa-miR-542-5p, hsa-miR-6079, hsa-miR-100-5p, hsa-miR-4297, hsa-miR-548ar-3p, hsa-miR-6883-5p, hsa-miR-877-3p, hsa-miR-302e, hsa-miR-4524a-3p,
hsa-miR-30b-5p, hsa-miR-466, hsa-miR-92b-3p, hsa-miR-124-3p, hsa-miR-372-3p, hsa-miR-6856-5p, hsa-miR-339-5p, hsa-miR-4679, hsa-miR-302b-3p, hsa-miR-3688-3p, hsa-miR-454-3p, hsa-miR-5690, hsa-miR-619-3p, hsa-miR-373-5p, hsa-miR-4677-3p, hsa-miR-190a-3p, hsa-miR-497-5p, hsa-miR-6851-5p, hsa-miR-892c-5p
